Relations of Homo sapiens APOBEC1 in MSigDB transcription factor motif sets, through Pathway Commons

APOBEC1 has its expression controlled by BACH1; BACH2; JUN; TCF3.